microRNA set: glycogen debranching enzyme activity (GO:0004133)
Species: Mus musculus
Database: miEAA, GO Annotations indirect mature

microRNAs (15):
- mmu-miR-10a-5p
- mmu-miR-10b-5p
- mmu-miR-1199-5p
- mmu-miR-1224-5p
- mmu-miR-129-5p
- mmu-miR-1903
- mmu-miR-298-5p
- mmu-miR-3062-5p
- mmu-miR-3072-3p
- mmu-miR-3082-5p
- mmu-miR-339-5p
- mmu-miR-5101
- mmu-miR-706
- mmu-miR-709
- mmu-miR-876-5p
